# sympathetic ganglion development

Organism: Danio rerio
Source: Gene Ontology annotations
Aspect: biological process
Evidence codes: IGI genetic interaction; IMP mutant phenotype

The process whose specific outcome is the progression of a sympathetic ganglion over time, from its formation to the mature structure.

Genes annotated directly (1):
- ascl1a (achaete-scute family bHLH transcription factor 1a): acts upstream of or within, IGI with ZFIN:ZDB-MRPHLNO-050308-13, ZFIN:ZDB-MRPHLNO-130820-9 PMID:23754957; IMP PMID:23754957

Identifier: GO:0061549
Parent terms: is a ganglion development; part of sympathetic nervous system development
